enhanced S-cone syndrome 1
Xenopus laevis, Alliance of Genome Resources disease annotations

A retinal disease that is characterized by increased sensitivity to blue light; perception of blue light is mediated by what is normally the least populous cone photoreceptor subtype, the S (short wavelength, blue) cones and suffer visual loss, with night blindness occurring from early in life, varying degrees of L (long, red)- and M (middle, green)-cone vision, and retinal degeneration that has material basis in homozygous or compound heterozygous mutation in the nuclear receptor gene NR2E3 on chromosome 15q23.

Identifier: DOID:0061231
Synonyms: ESCS1
Parent terms: is a enhanced S-cone syndrome
Evidence codes: IEA electronic annotation

Associated genes (2):
- nr2e3.S (nuclear receptor subfamily 2 group E member 3 S homeolog): implicated via orthology, IEA based on NR2E3 (Hsa)
- nr2e3.L (nuclear receptor subfamily 2 group E member 3 L homeolog): implicated via orthology, IEA based on NR2E3 (Hsa)
